Gene list: honokiol
Species: Homo sapiens
Database: Harmonizome dataset CTD Gene-Chemical Interactions
Description: A biphenyl that has formula C18H18O2. (Chemical Entities of Biological Interest Ontology, CHEBI_5759)
Link: http://ctdbase.org/detail.go?type=chem&acc=C005499
Set type: chemical
Association: gene-chemical associations by manual literature curation
Measurement: association by literature curation

Genes (28):
TNF, NFKB1, CASP9, MCL1, CASP3, SMAD2, IL18, IL4, BAX, PARP1, CCN2, MAPK1, SMAD3, PTGS2, IL1B, NOS2, SERPINE1, CCL3, PPARG, MAPK3, ALOX15, RELA, ACTA2, COL1A1, TGFB1,
FN1, CASP8, SREBF1
